SLC38A6 (Homo sapiens): relations recorded in MSigDB transcription factor motif sets

SLC38A6 has its expression controlled by ATF3; CUX1; ETS2; JUN; LEF1; NR1H3; NR1H4; NR3C1.